Organism: Rattus norvegicus
Source: miEAA, miRWalk GO mature

microRNAs (1):
rno-miR-132-3p

microRNA set: GO0021510 spinal cord development
